# negative regulation of heart contraction

Organism: Homo sapiens
Source: Gene Ontology annotations
Aspect: biological process
Evidence codes: ISS sequence or structural similarity

Any process that stops, prevents, or reduces the frequency, rate or extent of heart contraction.

Genes annotated directly (3):
- ATP1A2 (ATPase Na+/K+ transporting subunit alpha 2): acts upstream of or within, ISS
- MIR208A (microRNA 208a): involved in, ISS
- PDE4D (phosphodiesterase 4D): involved in, ISS PMID:21903937

Further genes annotated to more specific terms (19):
- ADCY10 (adenylate cyclase 10)
- ADRB3 (adrenoceptor beta 3)
- AGTR2 (angiotensin II receptor type 2)
- BIN1 (bridging integrator 1)
- FKBP1B (FKBP prolyl isomerase 1B)
- GJD3 (gap junction protein delta 3)
- GRK2 (G protein-coupled receptor kinase 2)
- MIR26A1 (microRNA 26a-1)
- MIR30E (microRNA 30e)
- NPFF (neuropeptide FF-amide peptide precursor)
- PIK3CG (phosphatidylinositol-4,5-bisphosphate 3-kinase catalytic subunit gamma)
- PLN (phospholamban)
- RNLS (renalase, FAD dependent amine oxidase)
- SPTBN4 (spectrin beta, non-erythrocytic 4)
- SPX (spexin hormone)
- SRI (sorcin)
- TAC1 (tachykinin precursor 1)
- TNF (tumor necrosis factor)
- ZC3H12A (zinc finger CCCH-type containing 12A)

Identifier: GO:0045822
Synonyms: down regulation of heart contraction; down-regulation of heart contraction; downregulation of heart contraction
Parent terms: is a regulation of heart contraction; is a negative regulation of blood circulation
Regulates: negatively regulates heart contraction
Child terms with annotated genes: negative regulation of the force of heart contraction by chemical signal (1); negative regulation of heart rate (12); negative regulation of cardiac muscle contraction (7)
